# M1 macrophage, Ampullary

Organism: Homo sapiens
Source: CellMarker 2.0
Tissue: Ampullary
Condition: normal

Marker genes (2):
- CD40 (CD40 molecule): experiment (PMID 32291396)
- NOS2 (nitric oxide synthase 2): experiment (PMID 32291396)

Cell Ontology: CL:0000863
Papers: Prognostic value of macrophage polarization markers in epithelial neoplasms and melanoma. A systematic review and meta-analysis. Modern pathology : an official journal of the United States and Canadian Academy 2020 (PMID 32291396)
